Organism: Homo sapiens
Source: miEAA, GO Annotations indirect mature

microRNAs (2):
hsa-miR-204-5p hsa-miR-93-3p

microRNA set: 2-hydroxy-3-methylhexadecanoyl-CoA lyase activity (GO:0106360)
